Organism: Danio rerio
Source: Gene Ontology annotations
Aspect: biological process
Evidence codes: IBA biological aspect of ancestor

Genes annotated directly (1):
- scarb1 (scavenger receptor class B, member 1): involved in, IBA

GO term: cholesterol import
The directed movement of cholesterol into a cell or organelle.
Identifier: GO:0070508
Synonyms: cholesterol uptake
Parent terms: is a cholesterol transport
